Relations of Homo sapiens ADORA2B in curated interaction databases, through Pathway Commons

ADORA2B interacts with ADA (HPRD) [PMID 11125033]; ADORA2A (IntAct) [PMID 29568380]; ATP2B2 (BioGRID) [PMID 33961781]; B3GAT3 (BioGRID) [PMID 33961781]; DCC (HPRD) [PMID 11048721]; DDX39A (BioGRID) [PMID 32393512]; EZR (BioGRID/HPRD) [PMID 12080047]; FAM241B (BioGRID) [PMID 33961781]; GGCX (BioGRID) [PMID 33961781]; GOLGA5 (BioGRID) [PMID 33961781]; GPRC5C (BioGRID) [PMID 33961781]; GTF2IRD1 (BioGRID) [PMID 33961781]; IFITM3 (BioGRID) [PMID 33961781]; LPAR2 (BioGRID) [PMID 33961781]; LRP10 (BioGRID) [PMID 33961781]; MPZL2 (BioGRID) [PMID 33961781]; NHERF2 (BioGRID/HPRD) [PMID 12080047]; NOP9 (BioGRID) [PMID 33961781]; NTN1 (HPRD) [PMID 11048721]; PGAP4 (BioGRID) [PMID 33961781]; PIGG (BioGRID) [PMID 33961781]; PTDSS2 (BioGRID) [PMID 33961781]; REEP4 (BioGRID) [PMID 33961781]; REEP5 (BioGRID) [PMID 33961781]; RETREG3 (BioGRID) [PMID 33961781].
ADORA2B interacts with RFT1 (BioGRID) [PMID 33961781]; SCAMP2 (BioGRID) [PMID 33961781]; SDC4 (BioGRID) [PMID 33961781]; SIGMAR1 (BioGRID) [PMID 33961781]; SLC30A7 (BioGRID) [PMID 33961781]; SLC39A10 (BioGRID) [PMID 33961781]; SLC5A3 (BioGRID) [PMID 33961781]; SURF4 (BioGRID) [PMID 33961781]; SYNGR2 (BioGRID) [PMID 33961781]; TMBIM6 (BioGRID) [PMID 33961781]; TMEM87A (BioGRID) [PMID 33961781]; TPD52L2 (IntAct/BioGRID) [PMID 21988832]; TSPAN15 (BioGRID) [PMID 33961781]; UNC93B1 (BioGRID) [PMID 33961781]; VKORC1L1 (BioGRID) [PMID 33961781]; WFS1 (BioGRID) [PMID 33961781]; XPO5 (BioGRID) [PMID 33961781]; ZNF267 (IntAct/BioGRID) [PMID 21988832].